microRNA set: UCGAUGU
Species: Arabidopsis thaliana
Database: miEAA, miRBase Seed family mature

microRNAs (1):
ath-miR775
